Organism: Mus musculus
Source: DIANA-TarBase v9

Targets supported by HITS-CLIP (1):
Jazf1

microRNA: mmu-miR-7234-5p
